Disease: glucocorticoid deficiency 2
Species: Homo sapiens
Database: Alliance of Genome Resources disease annotations
Description: A familial glucocorticoid deficiency that has material basis in homozygous mutation in the MRAP gene, encoding melanocortin-2 receptor accessory protein, on chromosome 21q22.
Identifier: DOID:0061242
Synonyms: familial glucocorticoid deficiency 2; FGD2; GCCD2; MRAP-related condition
Parent terms: is a autosomal recessive disease; is a familial glucocorticoid deficiency; is a Adrenal Insufficiency
Evidence codes: IAGP association of genotype and phenotype; IEA electronic annotation

Associated genes (1):
- MRAP (melanocortin 2 receptor accessory protein): implicated, IAGP | implicated via orthology, IEA based on Mrap (Mmu)
